cellular ketone metabolic process
Mus musculus, miEAA, miRPathDB GO Biological process mature

microRNAs (5):
mmu-miR-151-5p mmu-miR-1936 mmu-miR-3074-2-3p mmu-miR-5110 mmu-miR-697
